# I2L

Organism: Caenorhabditis elegans
Source: Alliance of Genome Resources curated wild-type expression

Pharyngeal interneurons, ant sensory.

Genes expressed here (46):
- alr-1 (Homeobox ARX homolog alr-1): (L4 larva Ce, in situ reporter) PMID:32814896; (Nematoda Life Stage, in situ reporter) PMID:16055504
- aqp-5 (AQuaPorin or aquaglyceroporin related): (Nematoda Life Stage, in situ reporter) PMID:17229810; (Nematoda Life Stage, in situ reporter) PMID:33378642
- ceh-100 (Homeobox domain-containing protein): (L4 larva Ce, expression assay) PMID:32814896
- ceh-14 (LIM/homeobox protein ceh-14): (L4 larva Ce, in situ reporter) PMID:32814896
- ceh-2 (Homeobox protein ceh-2): (Nematoda Life Stage, in situ reporter) PMID:33378642
- ceh-21 (Homeobox protein ceh-21): (L4 larva Ce, in situ reporter) PMID:32814896
- ceh-30 (Homeobox protein ceh-30): (L4 larva Ce, in situ reporter) PMID:32814896
- ceh-32 (Homeobox protein ceh-32): (L4 larva Ce, expression assay) PMID:32814896
- ceh-34 (Homeobox protein ceh-34): (L4 larva Ce, in situ reporter) PMID:32814896; (Nematoda Life Stage, in situ reporter) PMID:20713707
- ceh-38 (Homeobox protein ceh-38;One cut domain family member): (L4 larva Ce, in situ reporter) PMID:32814896
- ceh-39 (Homeobox protein ceh-39): (L4 larva Ce, in situ reporter) PMID:32814896
- ceh-41 (Homeobox domain-containing protein): (L4 larva Ce, in situ reporter) PMID:32814896
- ceh-44 (Homeobox protein cut-like ceh-44): (L4 larva Ce, expression assay) PMID:32814896
- ceh-48 (One cut domain family member): (L4 larva Ce, in situ reporter) PMID:32814896
- ceh-54 (Homeobox domain-containing protein): (L4 larva Ce, in situ reporter) PMID:32814896
- ceh-58 (Homeobox domain-containing protein): (L4 larva Ce, expression assay) PMID:32814896
- ceh-74 (Homeobox domain-containing protein): (L4 larva Ce, in situ reporter) PMID:32814896
- ceh-79 (Homeobox domain-containing protein): (L4 larva Ce, in situ reporter) PMID:32814896
- ceh-82 (Homeobox domain-containing protein): (L4 larva Ce, in situ reporter) PMID:32814896
- ceh-88 (Homeobox domain-containing protein): (L4 larva Ce, in situ reporter) PMID:32814896
- ceh-89 (Homeodomain-only protein): (L4 larva Ce, expression assay) PMID:32814896
- dop-4 (Dopamine receptor 4): (Nematoda Life Stage, in situ reporter) PMID:16001968
- eat-4 (Major facilitator superfamily (MFS) profile domain-containing protein;putative vesicular glutamate transporter eat-4): (Nematoda Life Stage, in situ reporter) PMID:26212880; (Nematoda Life Stage, in situ reporter) PMID:33378642; 1 more
- exc-7 (RRM domain-containing protein): (newly molted young adult hermaphrodite Ce, expression assay) PMID:32550450
- flp-15 (FMRF-Like Peptide): (Nematoda Life Stage, in situ reporter) PMID:15236235
- glr-7 (GLutamate Receptor family (AMPA)): (Nematoda Life Stage, in situ reporter) PMID:11222641
- glr-8 (Ionotropic glutamate receptor L-glutamate and glycine-binding domain-containing protein): (Nematoda Life Stage, in situ reporter) PMID:11222641
- gur-3 (Gustatory receptor family protein 3): (Nematoda Life Stage, in situ reporter) PMID:25640076
- nlp-3 (Neuropeptide-Like Protein): (Nematoda Life Stage, in situ reporter) PMID:11717458; (Nematoda Life Stage, in situ reporter) PMID:30677018
- nlp-8 (SFDRMGGTEFGLM): (Nematoda Life Stage, in situ reporter) PMID:11717458
- npr-22 (Neuropeptide receptor 22): (Nematoda Life Stage, in situ reporter) PMID:28847365
- nsy-7 (Transcription factor nsy-7): (L4 larva Ce, in situ reporter) PMID:32814896
- ntr-1 (G-protein coupled receptors family 1 profile domain-containing protein;Nematocin receptor 1): (Nematoda Life Stage, in situ reporter) PMID:23112335
- pnc-1 (nicotinamidase): (Nematoda Life Stage, in situ reporter) PMID:24753121
- prdx-2 (Peroxiredoxin prdx-2): (Nematoda Life Stage, in situ reporter) PMID:15099742; (Nematoda Life Stage, in situ reporter) PMID:25640076
- pros-1 (Homeobox protein prospero homolog 1): (L4 larva Ce, in situ reporter) PMID:32814896
- ric-19 (Resistance to inhibitors of cholinesterase protein 19): (Nematoda Life Stage, in situ reporter) PMID:11029035
- rig-1 (neuRonal IGCAM): (Nematoda Life Stage, in situ reporter) PMID:19341471
- rig-5 (Ig-like domain-containing protein): (Nematoda Life Stage, in situ reporter) PMID:19341471
- ser-7 (G-protein coupled receptors family 1 profile domain-containing protein): (Nematoda Life Stage, in situ reporter) PMID:16204223
- srab-4 (Serpentine Receptor, class AB (Class A-like)): (Nematoda Life Stage, in situ reporter) PMID:15618405
- srx-22 (7TM GPCR serpentine receptor class x (Srx) domain-containing protein): (Nematoda Life Stage, in situ reporter) PMID:29293491
- tba-2 (Tubulin alpha-2 chain): (Nematoda Life Stage, in situ reporter) PMID:8263934
- unc-103 (Cyclic nucleotide-binding domain-containing protein;Potassium voltage-gated channel unc-103): (Nematoda Life Stage, in situ reporter) PMID:16399684
- unc-47 (Vesicular GABA transporter): (Nematoda Life Stage, in situ reporter) PMID:27740909
- unc-86 (Transcription factor unc-86): (Nematoda Life Stage, immunohistochemistry) PMID:2257628

Identifier: WBbt:0004744
Parent terms: is a I2 neuron
